Organism: Mus musculus
Source: miEAA, GO Annotations indirect mature

microRNAs (7):
- mmu-miR-136-5p
- mmu-miR-149-5p
- mmu-miR-17-5p
- mmu-miR-26a-5p
- mmu-miR-340-5p
- mmu-miR-541-5p
- mmu-miR-9-5p

microRNA set: response to anesthetic (GO:0072347)
